Pericytes, Eye
Homo sapiens, ScType database

Tissue: Eye

Expressed markers (6):
ABCC9, DLK1, KCNJ8, RGS5, SUR2B, VCAM1
